TG(22:1(13Z)/18:3(6Z,9Z,12Z)/18:2(9Z,12Z))
Homo sapiens, Harmonizome dataset HMDB Metabolites of Enzymes

Link: http://www.hmdb.ca/metabolites/HMDB51682
Set type: metabolite
Association: protein-metabolite associations by manual literature curation
Measurement: association by literature curation

Genes (34):
CD36 P4HB PNLIPRP2 CETP MGLL SLC27A1 CPT1A MOGAT3 CES1 APOB APOC3 CEL LIPC PNPLA4 APOA5 MOGAT2 APOA1 LIPG CPT2 LIPE DGAT2 CPT1B APOA4 PNLIPRP1 MTTP
PNLIP PLB1 PNPLA3 LPL APOE DGAT1 LIPA LIPF MOGAT1
